Acute Kidney Tubular Necrosis
Homo sapiens, DisGeNET, all sources

UMLS: C0022672
Class: Disease or Syndrome

Score 0.3 or more (4):
PPARA, FABP1, POMC, SOD2

Score 0.1 to 0.3 (6):
AK4 BMP7 GSR TEK NOG SLC22A12

Score below 0.1, mostly text-mined (43):
MB ARSA ARSD BMI1 BRAF CHI3L1 CRP CTNNB1 ATN1 HARS1 HSPA9 LCN2 LRP2 MT-CO2 MUC1 OAT SERPINE1 PLG PTGS2 REN SRSF5 SLC9A3 STAT1 TYR CUBN
PROM1 HGS IL18BP CXCL13 PRDX3 MLYCD CABIN1 PADI4 HAVCR1 IGAN1 ADGRG3 MIR142 MIR146A MIR21 MIR210 CD24 COMMD3-BMI1 MTCO2P12
